Relations of Homo sapiens CLPSL1 in curated interaction databases, through Pathway Commons

CLPSL1 interacts with ADAM9 (BioGRID) [PMID 26186194]; COL4A2 (BioGRID) [PMID 26186194]; HLA-DPB1 (BioGRID) [PMID 26186194]; LRP5 (IntAct/BioGRID) [PMID 28514442]; NHLRC3 (BioGRID) [PMID 26186194]; NUDT15 (IntAct/BioGRID) [PMID 26186194, 28514442, 33961781]; SEC62 (BioGRID) [PMID 26186194, 33961781]; SLC30A5 (IntAct/BioGRID) [PMID 26186194, 28514442, 33961781]; SLC30A7 (BioGRID) [PMID 26186194]; TNFAIP1 (IntAct/BioGRID) [PMID 26186194, 28514442, 33961781]; ZER1 (IntAct/BioGRID) [PMID 26186194, 28514442, 33961781]; ZYG11B (IntAct/BioGRID) [PMID 26186194, 28514442, 33961781].